Disease: Neu-Laxova syndrome due to phosphoserine aminotransferase deficiency
Species: Homo sapiens
Database: Orphanet rare diseases and associated genes
Identifier: ORPHA:583602
Parent terms: is a Neu-Laxova syndrome

Associated genes (1):
- PSAT1 (phosphoserine aminotransferase 1): disease-causing germline mutation(s), PMID:25152457
